Organism: Canis lupus familiaris
Source: Gene Ontology annotations
Aspect: biological process
Evidence codes: IEA electronic annotation

Genes annotated directly (1):
- HNF4A (hepatocyte nuclear factor 4 alpha): involved in, IEA

GO term: positive regulation of ornithine catabolic process
Any process that activates or increases the frequency, rate or extent of ornithine catabolic process.
Identifier: GO:1903268
Synonyms: positive regulation of ornithine breakdown; positive regulation of ornithine catabolism; positive regulation of ornithine degradation; up regulation of ornithine breakdown; up regulation of ornithine catabolic process; up regulation of ornithine catabolism
Parent terms: is a positive regulation of catabolic process; is a positive regulation of amino acid metabolic process; is a positive regulation of small molecule metabolic process; is a regulation of ornithine catabolic process
Regulates: positively regulates L-ornithine catabolic process
